CCT8 (Saccharomyces cerevisiae): relations recorded in curated interaction databases

CCT8 interacts with AAC1 (IntAct) [PMID 19536198]; ACO1 (IntAct) [PMID 16429126]; ADA2 (IntAct/BioGRID) [PMID 19536198, 21734642]; AFG3 (IntAct) [PMID 19536198]; ARF1 (IntAct) [PMID 16429126]; CCT2 (IntAct) [PMID 16429126, 21701561]; CCT3 (IntAct/BioGRID) [PMID 16762366, 18511909, 20600117, 21701561, 27775711]; CCT4 (IntAct) [PMID 16429126, 21701561]; CCT5 (IntAct) [PMID 16429126, 21701561]; CCT6 (IntAct) [PMID 16429126, 21701561]; CCT7 (IntAct) [PMID 16429126, 21701561]; CCZ1 (IntAct) [PMID 19536198]; CDC10 (IntAct) [PMID 11805837]; CDC20 (IntAct/BioGRID) [PMID 11805837, 14660704]; CDC34 (IntAct) [PMID 19536198]; CDH1 (IntAct) [PMID 11805837]; CHC1 (IntAct) [PMID 16429126]; CPA1 (IntAct) [PMID 16429126]; CPA2 (IntAct) [PMID 16429126]; CTR9 (IntAct) [PMID 19536198]; DMC1 (IntAct) [PMID 11805837]; DNM1 (IntAct) [PMID 16429126]; DSN1 (BioGRID) [PMID 21107429]; EAF1 (IntAct) [PMID 19536198]; ELP3 (IntAct) [PMID 19536198].
CCT8 interacts with ENO1 (IntAct) [PMID 19536198]; ENO2 (IntAct) [PMID 19536198]; ESF1 (IntAct) [PMID 19536198]; FAR1 (IntAct) [PMID 11805837]; FAS1 (IntAct) [PMID 16429126]; GCN1 (IntAct) [PMID 16429126]; GUK1 (IntAct) [PMID 19536198]; HGH1 (IntAct) [PMID 16429126]; IDH2 (IntAct) [PMID 16429126]; LSM12 (IntAct) [PMID 16429126]; LSM2 (IntAct) [PMID 11805837]; MRPL3 (IntAct) [PMID 19536198]; MRPL32 (IntAct) [PMID 19536198]; MUS81 (IntAct) [PMID 11805837]; NFS1 (IntAct) [PMID 19536198]; NRG2 (IntAct) [PMID 19536198]; NUP133 (IntAct) [PMID 19536198]; PGK1 (IntAct) [PMID 19536198]; PLP2 (IntAct/BioGRID) [PMID 16429126, 21701561]; PRO1 (IntAct) [PMID 16429126]; PRP19 (IntAct) [PMID 19536198]; PWP1 (IntAct) [PMID 11805837, 16429126]; RAD1 (IntAct) [PMID 19536198]; RAD51 (IntAct) [PMID 16429126]; RFC2 (IntAct) [PMID 11805837, 19536198].
CCT8 interacts with RFC3 (IntAct) [PMID 11805837]; RFC4 (IntAct) [PMID 11805837]; RNR2 (IntAct) [PMID 16429126]; RNR4 (IntAct) [PMID 16429126]; RPF2 (IntAct) [PMID 19536198]; RPL18A (IntAct) [PMID 16429126]; RPL3 (IntAct) [PMID 16429126]; RPN1 (BioGRID) [PMID 18757749]; RPN2 (IntAct) [PMID 16429126]; SEM1 (IntAct) [PMID 19536198]; SEN1 (IntAct) [PMID 19536198]; SFI1 (IntAct) [PMID 19536198]; SGF29 (BioGRID) [PMID 24307402]; SKP1 (IntAct) [PMID 16429126]; SLF1 (IntAct) [PMID 19536198]; SMC3 (IntAct/BioGRID) [PMID 11805826, 16429126]; SMC6 (IntAct) [PMID 19536198]; SND1 (IntAct) [PMID 19536198]; SNT1 (IntAct) [PMID 19536198]; SSA1 (IntAct) [PMID 19536198, 23217712]; SSA2 (IntAct) [PMID 19536198]; TAF12 (IntAct) [PMID 19536198]; TAF5 (IntAct/BioGRID) [PMID 11805837, 21734642]; TAF9 (IntAct/BioGRID) [PMID 21734642]; TCP1 (IntAct) [PMID 21701561].
CCT8 interacts with TIF1 (IntAct) [PMID 16429126]; TOM1 (BioGRID) [PMID 27552055]; TOP2 (IntAct) [PMID 16429126]; TRL1 (IntAct) [PMID 19536198]; TYW1 (IntAct) [PMID 16429126]; UBA1 (IntAct) [PMID 19536198]; UGP1 (IntAct) [PMID 19536198]; USO1 (IntAct) [PMID 19536198]; UTP20 (IntAct) [PMID 19536198].
CCT8 is in a complex with CCT2 (IntAct) [PMID 14681455]; CCT3 (IntAct) [PMID 14681455]; CCT4 (IntAct) [PMID 14681455]; CCT5 (IntAct) [PMID 14681455]; CCT6 (IntAct) [PMID 14681455]; CCT7 (IntAct) [PMID 14681455]; TCP1 (IntAct) [PMID 14681455].